microRNA set: GRK5
Species: Homo sapiens
Database: miEAA, miRTarBase mature

microRNAs (6):
hsa-miR-1238-5p hsa-miR-4481 hsa-miR-4745-5p hsa-miR-4758-5p hsa-miR-570-3p hsa-miR-941
